Organism: Homo sapiens
Source: Enrichr library DisGeNET
Set type: genes associated with a disease
Resource: https://www.disgenet.org

Genes (12):
- DCX (doublecortin)
- ERBB2 (erb-b2 receptor tyrosine kinase 2)
- GRIA1 (glutamate ionotropic receptor AMPA type subunit 1)
- H3-3A (H3.3 histone A)
- H3C1 (H3 clustered histone 1)
- HIF1A (hypoxia inducible factor 1 subunit alpha)
- IDH2 (isocitrate dehydrogenase (NADP(+)) 2)
- NEFL (neurofilament light chain)
- PAX6 (paired box 6)
- PDGFRA (platelet derived growth factor receptor alpha)
- TRPS1 (transcriptional repressor GATA binding 1)
- UFD1 (ubiquitin recognition factor in ER associated degradation 1)

Gene set: Subependymal Glioma
